MP:0008211 decreased mature B cell number
Mus musculus, Enrichr library MGI Mammalian Phenotype 2017

Set type: genes associated with a phenotype

Genes (89):
Bad, Aff1, Bcl10, Tnfsf11, Ifnb1, Plcl2, Ets1, Nbn, Uevld, Npy1r, Elmo1, Traf3, Bcl2, Nfkb2, Ewsr1, Spns2, Pik3cd, Nfkbia, Sppl2a, Myb, Prkdc, Ptpn6, Arhgef6, Cd79b, Arhgap17,
Sytl1, Ifng, Fas, Igkc, Tnfsf13b, Akap9, Syk, Dlk1, Flt3, Esr1, Mfng, Parvb, Blnk, Hax1, Ccdc171, Vav2, Klhl6, Spi1, Cd79a, Bmi1, Lyn, Pou2af1, Pbx1, Jak3, Ptpn22,
Plcg2, Elk4, Mysm1, Was, Ikzf1, Cdh17, Pld3, Polg, Vav1, THUMPD3-AS1, Msi2, Duoxa2, Irf2, Abl1, Btk, Dock2, Adgrb1, Rag1, Trp53bp1, Msh2, Il2rg, Ptprc, Ighm, Cd72, Foxp1,
Tnfrsf11a, Atp11c, Igh-J, Pou2f2, Nckap1l, Tnfrsf13c, Arhgef1, Ralb, Bach2, Ptpn2, Irf5, Rag2, Il7r, Cd22
